Organism: Homo sapiens
Source: Enrichr library PFOCR Pathways 2023
Set type: genes read from a pathway figure of a published paper
Resource: https://pfocr.wikipathways.org/

Genes (15):
- NLK (nemo like kinase)
- SMAD4 (SMAD family member 4)
- FYN (FYN proto-oncogene, Src family tyrosine kinase)
- IGF1R (insulin like growth factor 1 receptor)
- INSR (insulin receptor)
- MET (MET proto-oncogene, receptor tyrosine kinase)
- IQGAP1 (IQ motif containing GTPase activating protein 1)
- SRC (SRC proto-oncogene, non-receptor tyrosine kinase)
- CDC42 (cell division cycle 42)
- FGFR1 (fibroblast growth factor receptor 1)
- CDH1 (cadherin 1)
- SMAD3 (SMAD family member 3)
- LMO7 (LIM domain 7)
- FER (FER tyrosine kinase)
- ERBB2 (erb-b2 receptor tyrosine kinase 2)

Gene list: PMC4538774 F4
Study: PMC4538774
